DG(18:2n6/0:0/20:3n6)
Homo sapiens, Harmonizome dataset HMDB Metabolites of Enzymes

Link: http://www.hmdb.ca/metabolites/HMDB56285
Set type: metabolite
Association: protein-metabolite associations by manual literature curation
Measurement: association by literature curation

Genes (108):
- AGK (acylglycerol kinase)
- AKAP13 (A-kinase anchoring protein 13)
- ARAF (A-Raf proto-oncogene, serine/threonine kinase)
- ARHGAP29 (Rho GTPase activating protein 29)
- ARHGAP45 (Rho GTPase activating protein 45)
- ARHGEF2 (Rho/Rac guanine nucleotide exchange factor 2)
- ARHGEF28 (Rho guanine nucleotide exchange factor 28)
- AWAT1 (acyl-CoA wax alcohol acyltransferase 1)
- AWAT2 (acyl-CoA wax alcohol acyltransferase 2)
- BRAF (B-Raf proto-oncogene, serine/threonine kinase)
- CDC42BPA (CDC42 binding protein kinase alpha)
- CDC42BPB (CDC42 binding protein kinase beta)
- CDC42BPG (CDC42 binding protein kinase gamma)
- CDIPT (CDP-diacylglycerol--inositol 3-phosphatidyltransferase)
- CDS1 (CDP-diacylglycerol synthase 1)
- CDS2 (CDP-diacylglycerol synthase 2)
- CEL (carboxyl ester lipase)
- CHPT1 (choline phosphotransferase 1)
- CIT (citron rho-interacting serine/threonine kinase)
- DAGLA (diacylglycerol lipase alpha)
- DAGLB (diacylglycerol lipase beta)
- DEF8 (differentially expressed in FDCP 8 homolog)
- DGAT1 (diacylglycerol O-acyltransferase 1)
- DGAT2 (diacylglycerol O-acyltransferase 2)
- DGAT2L6 (diacylglycerol O-acyltransferase 2 like 6)
- DGKA (diacylglycerol kinase alpha)
- DGKB (diacylglycerol kinase beta)
- DGKD (diacylglycerol kinase delta)
- DGKE (diacylglycerol kinase epsilon)
- DGKG (diacylglycerol kinase gamma)
- DGKH (diacylglycerol kinase eta)
- DGKI (diacylglycerol kinase iota)
- DGKK (diacylglycerol kinase kappa)
- DGKQ (diacylglycerol kinase theta)
- GAL3ST1 (galactose-3-O-sulfotransferase 1)
- GMIP (GEM interacting protein)
- KSR1 (kinase suppressor of ras 1)
- KSR2 (kinase suppressor of ras 2)
- LIPC (lipase C, hepatic type)
- LIPE (lipase E, hormone sensitive type)
- LIPF (lipase F, gastric type)
- LIPG (lipase G, endothelial type)
- LPL (lipoprotein lipase)
- MOGAT1 (monoacylglycerol O-acyltransferase 1)
- MOGAT2 (monoacylglycerol O-acyltransferase 2)
- MOGAT3 (monoacylglycerol O-acyltransferase 3)
- MYO9B (myosin IXB)
- PCYT1A (phosphate cytidylyltransferase 1A, choline)
- PGS1 (phosphatidylglycerophosphate synthase 1)
- PITPNM1 (phosphatidylinositol transfer protein membrane associated 1)
- PLCB1 (phospholipase C beta 1)
- PLCB2 (phospholipase C beta 2)
- PLCB3 (phospholipase C beta 3)
- PLCB4 (phospholipase C beta 4)
- PLCD1 (phospholipase C delta 1)
- PLCD3 (phospholipase C delta 3)
- PLCD4 (phospholipase C delta 4)
- PLCE1 (phospholipase C epsilon 1)
- PLCG1 (phospholipase C gamma 1)
- PLCG2 (phospholipase C gamma 2)
- PLCH1 (phospholipase C eta 1)
- PLCH2 (phospholipase C eta 2)
- PLCZ1 (phospholipase C zeta 1)
- PLEKHM1 (pleckstrin homology and RUN domain containing M1)
- PLEKHM3 (pleckstrin homology domain containing M3)
- PLPP1 (phospholipid phosphatase 1)
- PLPP2 (phospholipid phosphatase 2)
- PLPP3 (phospholipid phosphatase 3)
- PNLIP (pancreatic lipase)
- PNLIPRP1 (pancreatic lipase related protein 1)
- PNLIPRP2 (pancreatic lipase related protein 2 (gene/pseudogene))
- PNLIPRP3 (pancreatic lipase related protein 3)
- PNPLA2 (patatin like domain 2, triacylglycerol lipase)
- PNPLA3 (patatin like domain 3, 1-acylglycerol-3-phosphate O-acyltransferase)
- PNPLA4 (patatin like domain 4, phospholipase and triacylglycerol lipase)
- PRKCA (protein kinase C alpha)
- PRKCB (protein kinase C beta)
- PRKCD (protein kinase C delta)
- PRKCE (protein kinase C epsilon)
- PRKCG (protein kinase C gamma)
- PRKCH (protein kinase C eta)
- PRKCI (protein kinase C iota)
- PRKCQ (protein kinase C theta)
- PRKCZ (protein kinase C zeta)
- PRKD1 (protein kinase D1)
- PRKD2 (protein kinase D2)
- PRKD3 (protein kinase D3)
- RAF1 (Raf-1 proto-oncogene, serine/threonine kinase)
- RAPGEF2 (Rap guanine nucleotide exchange factor 2)
- RASGRP1 (RAS guanyl releasing protein 1)
- RASGRP2 (RAS guanyl releasing protein 2)
- RASGRP4 (RAS guanyl releasing protein 4)
- RASSF1 (Ras association domain family member 1)
- ROCK1 (Rho associated coiled-coil containing protein kinase 1)
- ROCK2 (Rho associated coiled-coil containing protein kinase 2)
- SGMS1 (sphingomyelin synthase 1)
- SGMS2 (sphingomyelin synthase 2)
- SLC27A1 (solute carrier family 27 member 1)
- STAC3 (SH3 and cysteine rich domain 3)
- TNS2 (tensin 2)
- TRPC3 (transient receptor potential cation channel subfamily C member 3)
- TRPC6 (transient receptor potential cation channel subfamily C member 6)
- TRPC7 (transient receptor potential cation channel subfamily C member 7)
- UNC13A (unc-13 homolog A)
- UNC13B (unc-13 homolog B)
- UNC13C (unc-13 homolog C)
- VAV2 (vav guanine nucleotide exchange factor 2)
- VAV3 (vav guanine nucleotide exchange factor 3)
